# PMC8755441-mmc3.xlsx-IRF3-Up-Unnamed 8

Organism: Homo sapiens
Source: Enrichr library Rummagene signatures
Set type: gene sets mined from supplementary tables of open-access papers
Resource: https://rummagene.com/

Labelled up (236):
ABCB8, ABCD1, ACAA1, ADAMTS3, ADAMTS6, ADPRS, AIM2, AKT2, ANKFY1, ANKRD45, APOL1, APOL2, APOL6, ARHGAP11A, ARL5B, ARRDC4, ATP13A1, AZI2, B2M, BAG1, BAK1, BATF2, BAZ1A, BLZF1, BRCA2,
BST2, BUB1, CBX3, CCDC9, CD274, CD33, CD68, CDK17, CHMP5, CMPK2, CMTR1, CNP, CRKL, CSF1, CUTA, CWF19L1, DCLRE1C, DCP1A, DDX3X, DDX60, DGCR8, DGKE, DHX15, DHX58, DNAJA1,
DTX3L, EARS2, ECE1, EHD4, EIF2AK2, ENY2, EPSTI1, EXOSC9, FAM20B, FBXO36, FOXP1, GCLM, GMPR, GNB4, GNG5, GNG5B, GSTK1, GTF2E2, GTPBP2, HELZ2, HEMGN, HEMK2, HERC6, HEXD, HIRA,
HNRNPA2B1, HNRNPD, HNRNPR, HSPA1L, ICAM1, IFI27, IFI27L1, IFI27L2, IFI35, IFI44L, IFIH1, IFIT1, IFIT1B, IFIT2, IFIT3, IFITM1, IFITM2, IFITM3, IL23A, IRF1, IRF2, IRF7, IRF9, ISG15, ISG20,
KCTD14, KIF2A, KLHL6, KMT2E, LAP3, LGALS3BP, LGALS9, LGALS9B, LGALS9C, LNPEP, MAD2L1BP, MAGOHB, MAK, MDC1, MED16, MNDA, MOV10, MRPL40, MT1X, MT2A, MUC1, MX1, MX2, MYD88, N4BP1,
NADK, NAMPT, NAPA, NBN, NCOA7, NKAIN1, NME7, NMI, NUDCD1, OAS1, OAS2, OAS3, OASL, OGFR, ORC1, PARP10, PARP12, PARP14, PARP9, PGAM1, PGAM4, PHF11, PI4K2B, PLSCR1, PML,
PNPT1, PNRC2, POLR1B, POU3F2, PPP2R2A, PRKCE, PRPF38A, PSMA3, PSMA6, PYHIN1, RANBP1, RBBP6, RBCK1, RBM43, RFC2, RHOBTB3, RIGI, RSAD2, RTP4, SAMD9L, SAMHD1, SAP130, SCAMP1, SCN9A, SCYL3,
SEMA4B, SIGLEC6, SLC23A1, SLC25A44, SLFN12, SLFN12L, SLFN5, SMARCA5, SOCS1, SP100, SP110, SP140, SP140L, SSBP1, SSR1, STARD5, STAT1, STAT2, STAT3, STX16, SYNGAP1, TDRD7, TENT5A, TMEM140, TMEM62,
TMPO, TNFSF10, TOMM22, TOMM7, TOR1AIP1, TRIM14, TRIM21, TRIM25, TRIM38, TRIM56, TRIP12, TRMT2A, TXNIP, UBA7, UBE2L6, UBFD1, UBR1, UNC93B1, UNK, USF1, USP18, USP41P, WARS1, WBP4, WDR25,
XAF1, XRN1, YDJC, ZC3HAV1, ZMYND8, ZNF107, ZNF208, ZNF729, ZNF91, ZNF99, ZNFX1

Study: PMC8755441
